# AP-1 adaptor complex

Organism: Xenopus tropicalis
Source: Gene Ontology annotations
Aspect: cellular component
Evidence codes: IBA biological aspect of ancestor; IEA electronic annotation

A heterotetrameric AP-type membrane coat adaptor complex that consists of beta1, gamma, mu1 and sigma1 subunits and links clathrin to the membrane surface of a vesicle; vesicles with AP-1-containing coats are normally found primarily in the trans-Golgi network. In at least humans, the AP-1 complex can be heterogeneric due to the existence of multiple subunit isoforms encoded by different genes (gamma1 and gamma2, mu1A and mu1B, and sigma1A, sigma1B and sigma1C).

Genes annotated directly (5):
- ap1s2 (adaptor related protein complex 1 subunit sigma 2): part of, IEA
- ap1g1 (adaptor related protein complex 1 subunit gamma 1): part of, IEA; IBA
- ap1s1 (adaptor related protein complex 1 subunit sigma 1): part of, IEA
- ap1g2 (adaptor related protein complex 1 subunit gamma 2): part of, IEA; IBA
- ap1s3 (adaptor related protein complex 1 subunit sigma 3): part of, IEA

Genes annotated directly: part of, IBA (6):
aftph, ap2b1, slc18a3, ap1m2, ap1m1, ap1b1

Identifier: GO:0030121
Synonyms: HA1; HA1 clathrin adaptor
Parent terms: is a clathrin adaptor complex; part of clathrin coat of trans-Golgi network vesicle
